GO term: dephospho-CoA kinase activity
Species: Rattus norvegicus
Database: Gene Ontology annotations
Description: Catalysis of the reaction: 3'-dephospho-CoA + ATP = ADP + CoA + 2 H+.
Identifier: GO:0004140
Parent terms: is a kinase activity; is a phosphotransferase activity, alcohol group as acceptor
Aspect: molecular function
Evidence codes: IBA biological aspect of ancestor; IEA electronic annotation; ISO sequence orthology

Genes annotated directly (2):
- Coasy (Coenzyme A synthase): enables, IEA; ISO
- Dcakd (dephospho-CoA kinase domain containing): enables, IEA; IBA; ISO
